Transcription factor: CUX1 (cut like homeobox 1)
Species: Homo sapiens
Database: UniBind robust binding sites
Method: ChIP-seq peaks with a well-placed motif match, within 1000 bases of a transcription start site; from most of the collection's experiments

Genes with a site, most supported first (874):
LOC124901407, ENSG00000289576, LPXN, AC046130.1, CISTR, CLK3, ZNF689, ENSG00000289491, AC005828.4, ENSG00000226819, NOSTRIN, GRIK1-AS3, ENSG00000225770, LINC00174, CLN8, CLN8-AS1, TTI2, SNORD13, RNA5SP323, AL139120.1, VWA5A, LYZ, BRI3BP, ZFHX2, RDH11,
ENSG00000259280, ALOXE3, SPACA3, MMD, GALNT1, PIP5K1C, ENSG00000280023, LOC93429, SEPTIN7P8, TMEM214, AC017083.1, TIMCC, AC022201.2, IL33R, POLR2D, Metazoa_SRP, FTCDNL1, IKZF2, ENSG00000233492, AL031668.1, ENSG00000287886, ENSG00000230530, MIR548AQ, CTBP1, MIR7849,
Y_RNA, ENSG00000289863, LINC00240, RPP21, MTO1, AL591468.2, CUX1, TMEM125, NFIA, ENSG00000267561, ENSG00000233583, RN7SL445P, BBOX1-AS1, LOC101928894, AP000753.1, GXYLT1, R3HDM2, R3HDM2-DT, AC068790.3, SUCLA2, NUDT15, OR4U1P, ENSG00000256221, CHD9NB, ENSG00000263370,
HOXB3, HOXB4, MIR10A, RNF43, TCF4, LOC105372126, RPL36, UCA1, CLEC4OP, RPL21P131, GFPT1, HNRNPA3, AC079305.3, MIR4444-1, MIR644A, RHOA, ENSG00000290318, GBE1, THBS4-AS1, PCDHB15, ENSG00000227706, AL713998.4, AL356776.2, ENSG00000219747, IGF2BP3,
RNY1, GHET1, RNU6-1300P, LAPTM4B, KLHL38, MYC, CASC11, TBL1X, SMIM10L2B, C1QA, ENSG00000289692, AL353622.2, SNHG12, MRPS15, DIPK1A, AHCYL1, ADAR, ENSG00000225122, ENSG00000232212, PGBD2, DNAJC1, TATDN1P1, PSMA1, ENSG00000256206, AMBRA1,
ENSG00000280010, FAM111A, FAM111A-DT, LOC100422399, IAPP, PSMC6P2, METTL25, CCDC59, NFYB, FBXW8, TAOK3, RNU4-2, RNF34, SNRNP35, COG3, TTC7B-AS2, CCPG1, PIERCE2, BNIP2, ENSG00000289017, AC130651.1, PALB2, DCTN5, ARHGAP17, KDM8,
ENSG00000260782, GINS3, AC009118.2, DPH1, EVI2B, KRT222, ENSG00000264058, ACBD4, ENSG00000229944, DLGAP1-AS6, ENSG00000288906, AC005381.1, AC092839.2, TIA1, DARS1, DARS1-AS1, RIF1, MOB4, HSPD1, TMEM237, AC007279.2, CARF, WDR12, MIR3193, AURKA,
CSTF1, CCT8, ENSG00000289564, IGLV3-32, ENSG00000224277, HMGXB4, CCDC12, RSRC1, MIR4797, RPL21P45, EIF4E, AC019131.1, NFKB1, PGRMC2, LOC124900957, XRCC4, TMEM167A, PCDHB3, ZFAND3-DT, PREP, ENSG00000286084, RNY3P11, REPS1, LATS1, LOC645967,
CRPPA, ENSG00000235945, AP006545.3, CA1, ZNF623, ENSG00000287287, SURF6, FTSJ1, APOOL, SLC9A6, AL645608.2, ACOT7, PEX14, RNU5E-1, AL021155.5, VPS13D, CFAP107, AL031293.1, DDI2, MIR4253, PDIK1L, UBXN11, MED18, TAF12, ENSG00000229388,
S100PBP, YARS1, SCMH1, SLC6A9, LOC107984948, RPS8, AL592166.1, SNORD55, UROD, HECTD3, RAD54L, EFCAB14-AS1, STIL, OSBPL9, TXNDC12, BTF3L4, SCP2, CPT2, NDC1, ENSG00000237352, AL592431.2, TM2D1, AL353771.1, ZRANB2, ZRANB2-DT,
MIGA1, RNA5SP21, DNAJB4, AC103591.3, SAMD13, AL356488.2, SCARNA2, LRIG2, LRIG2-DT, PHTF1, LOC124904669, ATP1A1-AS1, SPAG17, LOC105378930, RNVU1-2A, AC239860.4, POLR3GL, ANKRD34A, ILF2, INTS3, AL513523.4, BCAN-AS2, AL138899.1, SPTA1, IFI16,
DEDD, FCGR2A, DDR2, ALDH9A1, ENSG00000215838, VAMP4, ENSG00000236021, RNF2, BRINP3, BRINP3-DT, KDM5B, RBBP5, CDCA4P3, PACC1, ANGEL2, RPS6KC1, ENSG00000223375, DUSP10, LBR, PARP1, GALNT2, LINC01132, LNCATV, RNU1-132P, ENSG00000290683,
TAF3, USP6NL, MIR1265, ARL5B, MLLT10, SKIDA1, RNU6-1141P, KIAA1217, CSTF2T, EGR2, KIFBP, HKDC1, ENSG00000289592, DDIT4-AS1, DNAJB12, ANXA7, SAMD8, ZCCHC24, ENSG00000224289, ZNF518A, AC021037.1, TCF7L2, AL731577.1, UROS, BGLT3,
BMAL1, ENSG00000290083, LINC02683, TSG101, ENSG00000289499, CREB3L1, MADD, FNBP4, LOC102723575, RN7SKP192, LINC02733, AIP, NUDT8, UNC93B1, C11orf24, LOC105369363, PPP6R3, ANAPC15, GAB2, EED, ENSG00000288809, FZD4-DT, DYNC2H1, EXPH5, ENSG00000287245,
DIXDC1, AP001267.4, AP002954.2, DRC12, OR8F1P, CCDC15, CCDC15-DT, VAMP1, LRRC23, LOC374443, PLEKHA5, C2CD5, ENSG00000250166, KRAS, ENSG00000276058, ATF1, PRR13, ENSG00000257379, CBX5, NFE2, CS, ENSG00000257303, OS9, AC135279.4, NUP107,
LOC100507250, LOC124902964, ATXN7L3B, SOCS2, SOCS2-AS1, SART3, ISCU, ARPC3, SH2B3, MED13L, AC069209.1, AC069209.2, KMT5A, RPL22P19, ENSG00000282864, ENSG00000289878, ANG, TRAJ47, LRP10, DHRS4, DHRS4-AS1, AP4S1, STRN3, HEATR5A, HEATR5A-DT,
FKBP3, RPS29, RN7SL1, RN7SL2, AL627171.1, ENSG00000282885, SAMD4A, TBPL2, RAD51B, COX16, LINC02288, AL137230.1, RPS6KA5, ASB2, ENSG00000258620, LOC124903422, FAN1, LOC105370764, BMF, KNL1, SHF, AC051619.8, BLOC1S6, ENSG00000260170, SPPL2A,
RPL32P30, LYSMD2, RAB27A, AC018926.2, ALDH1A2, SLTM, TPM1, ENSG00000259498, LACTB, RNU5B-1, DENND4A, ENSG00000259265, ABHD2, AC013565.3, AP3S2, SNRPA1, SNRPA1-DT, MLST8, PGP, AC004233.1, AC004233.2, ZNF263, CPPED1, SYT17, RBBP6,
ENSG00000260472, AC074050.2, CLUHP3, SIAH1, ADGRG3, PLA2G15, TANGO6, ENSG00000262583, ATMIN, ENSG00000260213, MVD, SNAI3-AS1, APRT, ENSG00000197912, MIR4521, RANGRF, SLC25A35, NCOR1, VTN, RAB34, RPL23A, FLOT2, AC024267.6, H2BN1, LOC105371773,
PSME3, RPL27, HEXIM2, ENSG00000224505, LOC124904151, HOXB9, H1-9P, LOC100996660, AC025048.7, AC005972.3, SMARCD2, YES1, TGIF1, ENSG00000262001, AC006238.2, TUBB6, PSTPIP2, MRO, AC100847.1, AC134978.1, SHC2, MED16, RNU6-9, ADAT3, SCAMP4,
TLE6, TLE2, EEF2, MPND, DPP9, ALKBH7, SH2D3A, EVI5L, ENSG00000167807, FDX2, TMED1, C19orf38, KLF1, FARSA, ENSG00000141858, TPM4, AP1M1, AC020911.3, ANO8, GTPBP3, FKBP8, TMEM161A, ZNF93, CEBPG, LSM14A,
GARRE1, ENSG00000271109, AC104534.1, ITPKC, COQ8B, RAB4B, ENSG00000171570, B9D2, TMEM91, EXOSC5, BCKDHA, LYPD4, ARHGEF1, APOC1, ERCC2, ERCC1, PPM1N, QPCTL, SNRPD2, DACT3, DACT3-AS1, SNRNP70, PIH1D1, MYADM, ENSG00000228323,
LENG1, DNAAF3-AS1, AC010327.5, AC010327.7, ZNF587, ZBTB45, ID2, ID2-AS1, AC093904.1, LOC105373418, AC012456.2, SPAST, AL133243.3, HNRNPLL, RN7SKP119, MSH6, RNU6-433P, RTN4, PRORSD1P, CCDC88A, USP34, USP34-DT, OTX1, MDH1, WDPCP,
MEIS1, MTHFD2, DCTN1, INO80B, INO80B-WBP1, AC022210.2, KDM3A, ENSG00000288524, ZEB2, ZEB2-AS1, ENSG00000276706, ACVR1, ENSG00000280105, PPIG, SP5, LINC01124, LINC01116, LINC01117, AC074286.1, ENSG00000286980, CFLAR-AS1, AC122136.1, SHLD1, SNRPB2, AL034428.1,
TRPC4AP, CEP250, SAMHD1, PABPC1L, LOC101927377, ENSG00000289329, PARD6B, PCK1, PHACTR3, PHACTR3-AS1, PPP1R3D, FAM217B, AC079801.1, LOC105372738, KCNJ6, DSCR4, DSCR8, UBASH3A, ENSG00000289546, PCNT, LOC128092249, AC007731.3, LOC107985532, RNA5SP493, ZNF280B,
IGLV3-7, ENSG00000226912, RNU6-564P, AC004832.4, BIK, LOC124906209, RBSN, ENSG00000289750, NGLY1, OXSM, LOC105377035, C3orf86P, KIF9, KLHL18, ENSG00000280173, TMF1, CEP97, NFKBIZ, GCSAM, TBILA, ENSG00000250129, COPB2, COPB2-DT, PLSCR2, PLCH1,
PDCD10, SERPINI1, PIK3CA, PIK3CA-DT, AC092953.2, ABCC5-AS1, LINC02052, ST6GAL1, CCDC50, ENSG00000223812, LSG1, PCYT1A, SENP5, ENSG00000289446, RNU6-821P, TBC1D14, LOC100422637, QDPR, PI4K2B, SEPSECS, ENSG00000281501, ENSG00000286212, TMEM156, AC069307.1, TMPRSS11F,
UTP3, MOB1B, CXCL3, CXCL2, ENSG00000289241, LOC101928893, COPS4, NUDT9, JADE1, AC093766.1, ENSG00000151611, ETFDH, C4orf46, AC084871.1, AC008964.1, KIF2A, TENT2, ARRDC3, ARSK, SKIC3, FABP5P5, PJA2, ENSG00000271849, SRP19, LMNB1,
LMNB1-DT, DNAJC18, UBE2D2, ENSG00000254363, AC008438.2, TMCO6, AC011374.2, BOD1, CPEB4, GMDS, GMDS-DT, ENSG00000288860, ENSG00000203498, LOC100130357, RANBP9, ENSG00000217078, DEK, BTN3A2, ABT1, ENSG00000176933, ENSG00000225173, PPP1R11, HCG20, NFKBIL1, ATP6V1G2,
ATP6V1G2-DDX39B, HSPA1A, HSPA1L, BRD2, BAK1, PPARD, PPIL1, PIM1, PEX6, SLC29A1, AARS2, CRISP1, TRAM2, TRAM2-AS1, GSTA4, RN7SK, LOC128092246, KIAA1586, ZNF451, IBTK, DOP1A, LIN28B, RNU6-344P, ATG5, FOXO3,
ENSG00000287044, ENSG00000234117, RWDD1, ENSG00000289304, HSF2, HDDC2, MED23, ENPP3, SLC18B1, MTFR2, AL355297.2, MIR4466, SRP72P2, AMZ2P2, AGPAT4, PSMB1, TBP, TNRC18, ENSG00000290091, ETV1, SP8, IL6, PLEKHA8, LSM5, NT5C3A,
OGDH, CCL24, AC007566.1, PEX1, RBM48, CYP3A5, CYP3A52P, ZNF3, AC073842.1, TFR2, PMPCB, ENSG00000228393, PRKAR2B, NDUFA5, SND1, ENSG00000240790, RNA5SP242, RNA5SP243, ENSG00000240416, AHCYL2, KLHDC10, AC008154.2, TMEM140, ENSG00000271414, LUC7L2,
FMC1, FMC1-LUC7L2, CASP2, ENSG00000231840, TPK1, AC006974.1, ENSG00000286171, RNY3, KRABD3, ACTR3C, LRRC61, ENSG00000188707, LINC01287, PCM1, TNFRSF10A, TNFRSF10A-DT, DCTN6, DCTN6-DT, ASH2L, GOLGA7, AP3M2, AC103724.3, LOC105375814, TCEA1, AC084082.1,
RDH10, RPL7, RAD54B, INTS8, CPQ, AP001208.1, LRP12, PKHD1L1, MIR1207, PVT1, PTK2, PLEC, BRD10, MIR4665, LURAP1L-AS1, AL137017.1, AQP3, VCP, NMRK1, OSTF1, UBQLN1, UBQLN1-AS1, AGTPBP1, RNU6-1160P, HSDL2,
PSMB7, SLC25A25, NAIF1, POMT1, BRD3OS, FBXW5, C8G, RNU6-800P, RP2, WDR13, TSR2, HDAC8, ENSG00000285547, ARMCX5, ARMCX5-GPRASP2, DNAAF6, NUP62CL, CUL4B, MCTS1, STAG2, ENSG00000232412, LINC02243, INTS6L, INTS6L-AS1
